Carcinoma, Intraductal, Noninfiltrating
Homo sapiens, Harmonizome dataset HuGE Navigator Gene-Phenotype Associations

Set type: phenotype
Association: gene-phenotype associations by automated GWAS curation
Measurement: genetic association by text-mining

Genes (27):
AKT1, BARD1, BRCA1, BRCA2, CDKN2A, CHEK2, CYP19A1, CYP2D6, EGFR, ERBB2, FGFR2, HIF1A, KDR, KRAS, LSP1, MAP3K1, NOD2, NOS3, NRP1, NRP2, PIK3CA, PTEN, RAD51, SIAH2, TOX3,
TP53, VEGFA
